Organism: Mus musculus
Source: miEAA, miRTarBase mature

microRNAs (2):
- mmu-miR-17-5p
- mmu-miR-24-3p

microRNA set: Rasal1
